Organism: Mus musculus
Source: Alliance of Genome Resources disease annotations
Evidence codes: IEA electronic annotation

Associated genes (1):
- Cntnap1 (contactin associated protein-like 1): implicated via orthology, IEA based on CNTNAP1 (Hsa)

Disease: congenital hypomyelinating neuropathy 3
A congenital hypomyelinating neuropathy characterized by polyhydramnios, severe hypotonia, profoundly impaired psychomotor development, severely decreased nerve conduction properties, hypomyelination, and cerebral and cerebellar atrophy that has material basis in homozygous or compound heterozygous mutation in the CNTNAP1 gene on chromosome 17q21. Contractures may also manifest.
Identifier: DOID:0070680
Synonyms: CHN3
Parent terms: is a autosomal recessive disease; is a congenital hypomyelinating neuropathy
